# Interanterodorsal nucleus of the thalamus

Organism: Mus musculus
Source: Enrichr library Allen Brain Atlas
Set type: genes expressed above or below the brain average in a brain structure
Resource: http://www.brain-map.org/

Up-regulated or higher (300):
1700024G13Rik Abhd12b Actl9 Adgra1 Adgrg7 Adra2b Ak7 Akr1e1 Amotl1 Anapc7 Ankrd2 Ankrd34c Ankrd6 Ap2m1 Aqp1 Aqp2 Arhgef5 Arvcf Atp10a Atp11a Avpi1 Awat2 Axin2 Bmal1 Brd1
Brdt C10ORF107 C11ORF88 C15ORF26 C1ORF192 C1ORF95 C1qtnf7 C2ORF40 C2ORF72 C2ORF81 C2ORF88 C4ORF36 C9ORF142 Cabp2 Cacna1c Cacna1g Cacng4 Camk2d Capsl Cbx4 Ccdc134 Ccdc136 Ccdc18 Ccl25 Cd3d
Cd55 Cdhr4 Cdk18 Cdkl1 Cep152 Cfap65 Chrna4 Chst10 Clmn Cnmd Cntn4 Col12a1 Col25a1 Col27a1 Col2a1 Cpne7 Crb1 Creg1 Crls1 Ctnnb1 Ctnnd1 CXORF66 Cyld Ddah1 Cit
Dlec1 Dnali1 Dsg3 Dsg4 Dync1li1 Endou Epgn Epha1 Ero1b Fam131b Fam151b Far2 Fem1c Fhdc1 Flnb Fryl Gabra4 Gabrd Galr1 Gbx2 Rgs16 Gjc1 Gnb3 Gpc1 Gpr12
Gpr153 Gpr179 Gpr4 Gpx1 Grid2ip Grk5 Grm1 Gss Gstm2 Gsto1 Gtf2ird1 Hfm1 Hjv Hrh3 Hspbap1 Hvcn1 Id4 Idh2 Ifnb1 Igfbp5 Il10ra Inpp4b Inpp5a Irag1 Itsn1
Kcnc2 Kcnj12 Kcnk16 Kdm6a Kiss1 Krt18 L1cam Lef1 LOC100506944 LOC102288414 Lrp10 Lrrc36 Lrrc46 Lrrtm1 Lrtm2 Ly6g6c Lyrm4 Maoa Maob Map3k8 Marco Mcub Mefv Meig1 Mgat5b
Mical2 Morn4 Mospd2 Mrps28 Musk Myo5c Nanos1 Necab1 Nemp1 Nfatc1 Nin Nkd1 Nsfl1c Nt5dc3 Ntng1 Odad2 Oprm1 Or4k5 Osbpl3 Osbpl5 P2ry1 P4ha2 Pak1ip1 Pakap Pappa2
Pcdhgc3 Pcolce Pcsk2 Pdp1 Phka2 Phlpp1 Pik3cb Pla2g3 Plekhg1 Plin4 Pltp Pmvk Pola1 Postn Ppp4r4 Prkcd Prkch Prkg2 Prom2 Prox1 Psmc3 Ptpn3 Ptpn4 Pyy Rab37
Rab3c Rad50 Ramp3 Rarres2 Rasl11a Rbfox1 Rbm27 Rcn1 Rcsd1 Reg4 Reps2 Retreg1 Rims2 Rims3 Ripk4 Rora Rorb Rrad Rreb1 Rspo1 S100a13 Samd5 Scarb1 Sdc2 Sema4d
Septin10 Serpinb2 Serpinh1 Setdb1 Sh3d19 Shc1 Shisa9 Shisal1 Slc1a2 Slc23a2 Slc24a1 Slc29a1 SLCO1A2 Slitrk6 Smad2 Sntb1 Snx29 Snx31 Sox2 Spink1 Srgap1 St3gal4 Stard10 Stard6 Stoml3
Stxbp4 Sub1 Suv39h2 Syt6 Syt9 Tbck Tcf7l2 Tdrd7 Tekt1 Tgds Tgfb1 Timp3 Tlcd2 Tlk2 Tln2 Tlr9 Tm4sf1 Tm4sf20 Tmbim4 Tmem131 Tmem236 Tmem8b Tnfsf8 Tnnt1 Tox
Tox3 Tpd52l1 Traip Triobp Trp53i13 Trpm6 Trpv2 Trpv4 Tsg101 Tshr Tspan4 Txndc8 Vangl1 Vwa3a Xrra1 Ybey Zap70 Zbtb1 Zdhhc22 Zfhx3 Zfp579 Zfp804a Zic1 Zmat4 Zwilch

Down-regulated or lower (300):
Flad1, Pabpc4, Tmem218, Megf8, Cntnap4, Sgcz, Pdzk1, Clip4, Scg3, Fgb, Fignl1, Fbxw5, Ssbp2, Tnpo1, Zdhhc20, Slc22a16, Rpp25, Olfml2b, Mstn, Tigd5, Cntf, Adcy3, Cdh23, Skap2, Slc7a6os,
Kcnk13, Serpini1, Ghsr, Dnajb12, Nudt22, Ca13, Wee2, Prss12, Ssr1, Tmeff1, Rragb, Riok1, Igsf3, Cnga2, Iapp, Stn1, E2f3, Lhx4, Fhl5, Six1, Pkia, Mthfd2, Klhl1, Lap3, Dnajb4,
Fsd1l, Pou4f3, Tlr3, Rpl35a, Parm1, B4galt6, Galnt11, Fundc1, Atp13a3, Idua, Kcnc4, Cdkn2c, Zfp608, Tpbg, Septin6, Gnaz, Ythdf2, Serpine1, Otud6b, Slc16a4, Manea, Chchd5, Smarcal1, Tnfrsf12a, Ldoc1,
Trib2, Mcm3ap, Gmfb, Ints7, Nptx1, Lmbr1l, Naa10, Mpl, Inpp5f, Hectd2, Lca5l, Cntln, Cox16, Tmprss11d, Tulp4, Kcnv2, Htra1, Rcan1, Grhpr, Klk5, Il13, Ccdc127, Pdik1l, Mlx, Shroom2,
Lman1, Adgrl2, Dach1, Mtf1, Cabp7, Xk, Dpysl4, Tmprss6, Minpp1, Rnf139, Mfap1a, Hmox2, Zg16, Slc22a5, Bcl7b, Zfand2b, Gse1, Slc22a13, Arx, Ttll4, Col6a1, Cd164, Guca1b, Irf9, Tagln2,
Slc19a2, Kif12, Numa1, Unc5a, Abhd16a, Ablim2, Dmwd, Jaml, L3mbtl4, Pcdh7, Gins4, Sirt3, Slc39a6, Rax, Cip2a, Psmd10, Ighmbp2, Tmub1, Szt2, St3gal1, Taf13, Sv2c, Arpc2, Ugp2, Dlx2,
Nfia, Sst, Atp6v1b2, Cstf2t, Rhbdd2, Ap3s1, Crhr1, Ndufa8, C17ORF67, Muc13, Rbck1, Tomm40, C1ORF27, C2ORF42, Srgap3, Prmt9, Negr1, C19ORF47, Egln2, Msrb2, Fbxo2, Grxcr2, Penk, Fasl, Arnt2,
Pin4, Washc1, Abhd11, Guca1a, Tmprss4, Ano7, Vkorc1l1, Gpr85, Guca2b, Pfkfb4, Vps18, Acp3, Syn3, Nufip1, Dtnbp1, Tmprss11f, Dop1b, Soat2, Dlx5, Lrrc4c, Tcerg1, Entpd6, Zfp202, Slc36a4, Dmbx1,
Ryr2, Ncam2, Rara, Lrriq4, Plaat3, Rps6ka6, Slc28a2, Cenpq, Ada, Gtf2h2, Gcgr, Lifr, Sigmar1, Aspdh, Scamp3, Tor1b, Lin28a, Cryba1, Dlgap2, Dolk, Slc32a1, Slc9a6, Alkbh5, Camk2g, Sox6,
Nova1, Pcdhb14, Prelid3a, Aplnr, Rbmx2, Wdr18, Mcrip2, Mpp4, Tnfrsf11b, Dpf2, Ppp2r3c, Spns2, Itfg1, Stc2, Sgcd, Pkig, Cdkn2b, Dpagt1, Irak1, Ppm1d, Samd4, Nrap, Pfkfb3, Pcdh11x, Gabrp,
Elmod1, Pigp, Slc35b2, Ccdc126, Ppp2r2b, Kifc1, Adra1a, Fancd2, Ilf2, Muc6, Tomm70a, Hspa14, Tmem86b, Lsm4, Kpna1, Chst15, Rnpepl1, Ap4b1, Glis2, Taf1d, Pgghg, Socs5, Tmem178, Rgs10, Or51d1,
Slc26a8, Ppip5k2, KIAA1522, Tmem147, Trh, Stk3, Csk, Gadd45a, Rps12, Tead2, Ap3s2, C17ORF62, Rasip1, Ctsk, Prkci, Ube2v1, Fam135b, Slc2a5, Uncx, Polr2g, Agtr1a, Terf2ip, Siglece, Sfxn4, Col4a2
